Organism: Homo sapiens
Source: Harmonizome dataset GO Molecular Function Annotations 2015
Set type: molecular function

Genes (8):
- BBS1 (Bardet-Biedl syndrome 1)
- CAV1 (caveolin 1)
- CCNB1 (cyclin B1)
- DHH (desert hedgehog signaling molecule)
- IHH (Indian hedgehog signaling molecule)
- PTCH1 (patched 1)
- SHH (sonic hedgehog signaling molecule)
- SMO (smoothened, frizzled class receptor)

Set: patched binding
Interacting selectively and non-covalently with the patched (ptc) protein, a receptor for hedgehog proteins. (Gene Ontology, GO_0005113)
Link: http://amigo.geneontology.org/amigo/term/GO:0005113
